regulation of lung goblet cell differentiation
Rattus norvegicus, Gene Ontology annotations

Any process that modulates the frequency, rate or extent of lung goblet cell differentiation.

Identifier: GO:1901249
Synonyms: regulation of pulmonary goblet cell differentiation
Parent terms: is a regulation of epithelial cell differentiation
Regulates: regulates lung goblet cell differentiation
Child terms with annotated genes: negative regulation of lung goblet cell differentiation (2)
Aspect: biological process
Evidence codes: ISO sequence orthology

Genes annotated directly (2):
- Foxp1 (forkhead box P1): acts upstream of or within, ISO
- Foxp4 (forkhead box P4): acts upstream of or within, ISO
